regulation of histone ubiquitination (GO:0033182)
Mus musculus, miEAA, GO Annotations indirect mature

microRNAs (12):
mmu-miR-3060-3p, mmu-miR-222-3p, mmu-miR-1195, mmu-miR-221-3p, mmu-miR-3089-5p, mmu-miR-1928, mmu-miR-804, mmu-miR-181a-5p, mmu-miR-149-5p, mmu-miR-665-3p, mmu-miR-376c-3p, mmu-miR-15a-5p
